tRNA 5'-leader removal
Candida albicans SC5314, Gene Ontology annotations

Generation of the mature 5'-end of the tRNA, usually via an endonucleolytic cleavage by RNase P.

Identifier: GO:0001682
Synonyms: tRNA 5' leader removal
Parent terms: is a tRNA 5'-end processing
Aspect: biological process
Evidence codes: IEA electronic annotation

Genes annotated directly: acts upstream of or within, IEA (5):
CAALFM_C302840WA, POP4, CAALFM_CR03200CA, CAALFM_C400740WA, LHP1
